response to vitamin D (GO:0033280)
Rattus norvegicus, miEAA, GO Annotations indirect mature

microRNAs (20):
rno-let-7c-5p, rno-miR-382-5p, rno-miR-185-5p, rno-miR-138-5p, rno-let-7b-5p, rno-let-7i-5p, rno-miR-200a-3p, rno-miR-27b-3p, rno-miR-30b-5p, rno-miR-223-3p, rno-let-7a-5p, rno-miR-125b-5p, rno-miR-27a-3p, rno-miR-92a-3p, rno-let-7d-3p, rno-miR-129-5p, rno-miR-378a-5p, rno-miR-101a-3p, rno-miR-320-3p, rno-miR-203a-3p
